Organism: Candidozyma auris
Source: Gene Ontology annotations
Aspect: molecular function
Evidence codes: IEA electronic annotation

Genes annotated directly (1):
- CJI97_003299: enables, IEA

GO term: hydroxymethylglutaryl-CoA reductase (NADPH) activity
Catalysis of the reaction: (R)-mevalonate + CoA + 2 NADP+ = (S)-3-hydroxy-3-methylglutaryl-CoA + 2 H+ + 2 NADPH.
Identifier: GO:0004420
Parent terms: is a oxidoreductase activity, acting on the CH-OH group of donors, NAD or NADP as acceptor
